Organism: Caenorhabditis elegans
Source: WormEnrichr library GO Biological Process 2018
Set type: genes annotated to a Gene Ontology biological process

Genes (13):
- apd-3 (AP-3 complex subunit delta;AP-3 complex subunit delta domain-containing protein)
- stg-2 (STarGazin (mammalian calcium channel) homolog)
- vps-13D (Ricin B-type lectin domain-containing protein)
- memb-1 (Golgi SNAP receptor complex member 2 homolog memb-1)
- vps-15 (non-specific serine/threonine protein kinase)
- vps-36 (Vacuolar protein-sorting-associated protein 36)
- vti-1 (t-SNARE coiled-coil homology domain-containing protein)
- vps-28 (Vacuolar protein sorting-associated protein 28 homolog)
- vps-22 (Vacuolar-sorting protein SNF8)
- vps-25 (Vacuolar protein-sorting-associated protein 25)
- vps-41 (Vacuolar protein sorting-associated protein 41 homolog)
- memb-2 (Golgi SNAP receptor complex member 2)
- stg-1 (STarGazin (mammalian calcium channel) homolog)

Gene list: establishment of protein localization to vacuole (GO:0072666)
